Myostatin (MSTN)
Therapeutic Target Database, clinical trial target

Gene: MSTN
Synonyms: GDF-8
Function: Acts specifically as a negative regulator of skeletal muscle growth.

Drugs by highest clinical status
Phase 2: SRK-015
Phase 1/2: AAV1-FS344 (modulator)
